ZNF324 (zinc finger protein 324)
Homo sapiens, ChEA3 tissue library, ovary

Content: genes co-expressed with the factor in samples of this tissue

Co-expressed genes (300):
NCOR2, KMT2B, PHRF1, ZNF316, HCFC1, KCNJ12, CDC5L, PRR12, PIGQ, PEX10, INTS1, RAB11B, SNX8, NISCH, KIAA2013, TTYH3, AHDC1, TMEM201, WFS1, MED16, MIB2, C1orf159, D2HGDH, BRD4, PKD1P1,
DGKZ, RFX1, ASPNAT, NELFA, FOXK1, RNASE10, CLIP3, LRP3, CICP14, CAPN10, GTPBP6, PCNX3, LRFN3, RP11-1212A22.1, DGKQ, GAK, BCL9L, FAAP100, PLXNA1, WDR24, TMEM175, ZNF446, SBF1, NPHP4, PRKD2,
CTXN1, ZMIZ2, VEGFB, ERF, DNAAF5, ATP13A1, RNH1, MEF2D, RAI1, AGRN, DENND4B, CHERP, HDAC5, GLI4, MAP1S, RAB40C, ZNF341, TSC2, ALG12, NELFB, CH507-9B2.5, ADRA2A, TBCD, TUBGCP2, PLXNB2,
PKD1P6, SETD1A, MICALL2, RPTOR, CSK, PTPN23, CTC1, FBXL14, ZNF628, RIPOR3, CRAMP1, HNRNPA1L3, WDR6, CTDSP1, DMWD, WIZ, NOTCH1, COL6A2, INF2, LRPAP1, VPS51, ATN1, SLC35H1, DVL3, ZBTB17,
MUS81, TMEM259, MAPK9, ATP13A2, WASH3P, PASK, CHTF18, CCDC71, BTBD2, ARFGAP1, CLDN5, MGRN1, APLP1, ARFRP1, KLHL26, FIZ1, ULK1, UPF1, UBQLN4, MTG1, SLC26A1, NOTCH3, SETD1B, GGA2, EMC10,
SRCAP, PRDM15, SCNN1D, NEURL4, INTS15, GMPPB, B4GALNT4, CORO1B, BRAT1, TELO2, AQP12B, CSKMT, RNF44, AKT1, FCGR2A, MOB2, FZR1, LRRC14B, FBN3, LAMA5, RUNX3, ARHGEF17, PEPD, LMTK1, ZIC1,
POM121, WDR90, TRMT61A, FAM171A2, REXO1, SIX5, ZBTB45, PNPLA6, SEMA4C, OBSCN, TBC1D16, HDAC10, TRIM28, ZNF598, HBA1, RABL6, PFKL, TRAF7, MORN1, POLD1, RTEL1-TNFRSF6B, SLC12A7, ZNF497, DVL1, HACL2,
CTBP1, NGFR, E4F1, PTGES2, FGFRL1, H4C9, ZDHHC8, TRIM46, CARMIL2, CRTC1, LRRC14, MYO9B, GATD3, MGAT4B, RNF26, CHPF, PLXND1, CHRNG, AKAP8L, MED24, PKN1, H2BP1, OGFOD3, AMDHD2, NCDN,
EFEMP2, WASH2P, MYO15B, CROCC, IDUA, LFNG, PNKP, BRSK1, INPP5E, FBLN2, CEP131, ZNF512B, FNDC11, SKI, ANAPC2, ADGRL1, TNFRSF25, CD276, PIDD1, TCF3, SCAP, IRAK1, CRIPAK, KDM4B, COL6A1,
GFOD3P, MGAT3, NOSIP, GPR153, DMPK, TNK2, TMEM86B, ZNF668, PGF, TMEM39B, CACTIN, TSPAN32, KCNT1, TBL2, LIMS2, KLHL29, PACS2, SDHAP2, ZNF687, ZNF580, TMEM129, JMJD8, TLE5, TCEA2, ZSWIM4,
QTRT1, NAA60, CFAP410, SOX12, STK25, PDK2, MAD1L1, ANAPC5, ZNF142, EPN1, LENG8, SGSH, RTN4R, MCM2, LAT, TGFBRAP1, CRB2, NCKIPSD, TBC1D17, CHFR, SNX21, CLDN3, EHMT1, FBXL19, VPS18,
AP3D1, NTN3, FASN, RP5-877J2.1, BCL7A, TSSC4, ZNF75A, ABHD8, ZSWIM9, RASSF10, GRK2, SLC38A10, TRAPPC12, HSPBP1, SLC6A8, ISYNA1, MAU2, ATG4B, UBE2O, FKBP8, PGAP3, LLGL1, IRF2BP1, VANGL2, ZBTB12BP
